GO term: cell junction organization
Species: Rattus norvegicus
Database: Gene Ontology annotations
Description: A process that is carried out at the cellular level which results in the assembly, arrangement of constituent parts, or disassembly of a cell junction. A cell junction is a specialized region of connection between two cells or between a cell and the extracellular matrix.
Identifier: GO:0034330
Synonyms: cell junction assembly and maintenance; cell junction organisation
Parent terms: is a cellular component organization
Child terms with annotated genes: cell junction assembly (281); cell junction maintenance (84); cell-cell junction organization (170); synapse organization (441); cell-substrate junction organization (45); cell junction disassembly (14)
Aspect: biological process
Further genes annotated only to more specific terms: 619
Evidence codes: IEA electronic annotation

Genes annotated directly (1):
- Afdn (afadin, adherens junction formation factor): involved in, IEA
